# BATF3 (basic leucine zipper ATF-like transcription factor 3)

Organism: Homo sapiens
Source: ChEA3 tissue library, upper GI
Content: genes co-expressed with the factor in samples of this tissue

Co-expressed genes (300):
RPL27AP8, RP11-395C3.1, CLEC10A, NPM1P51, SUB1P1, RP11-122G18.9, RP11-129H15.4, TRH, HSPD1P10, OR7E106P, SETP11, RP11-2G17.1, RP5-836E8.1, CCL3L3, NCF1C, CEACAM4, LY86, P2RY6, NLRC4, SIGLEC12, CCL3L1, HLA-DPB1, LILRB3, CCL3, IL18RAP,
RP11-613M10.9, PKIB, EEF1DP7, HNRNPA1P42, RP11-232L2.1, RP11-490G8.1, HMGB3P24, TLR8, PNMA5, PARVG, HLA-DMB, CTD-2207O23.10, RP11-215A21.2, CD300LF, SOWAHD, PMAIP1, BSND, CYTIP, CD14, HLA-DQB1, AC006946.12, PDCL3, RP3-522P13.2, H3C4, LGALS12,
FGR, EVI2A, STRCP1, RP1-232L22__B.1, BANF2, CASP1, ADAM5, RP11-809N15.3, IGFLR1, DSN1, BIN2, SPNS3, TRIB1, ARHGEF6, TNFSF4, PRDX3P2, CCL4, TPT1, SLC2A14, RGS18, RP11-5O23.1, HLA-DRB3, RAB41, KCNH5, JAML,
TMA16P2, CD4, RUMY2, RP11-3L10.3, FYB1, SLC35B2, SLC20A1, CTB-96E2.2, ATP5MFP3, RPL7AP23, CTD-2206G10.2, RASGRP2, RPL7P22, MRPL20P1, PTPRC, RP11-53I6.1, THEMIS2, SYTL3, RP11-344H11.5, AC016700.6, HSP90AB2P, LILRA1, MTND4P9, GLRX, PHB1P7,
HBEGF, NF1P3, AC093850.1, AC002056.3, MRPL35P2, RP11-255I10.1, RP11-65E22.2, RP11-1018J11.1, RP11-312J18.3, AC104651.2, RP1-49C23.1, RPL39P33, RPL35AP, RP3-445O10.1, AC010240.2, HCST, TRIM74, NF1P5, PMCHL1, RP11-154D3.1, BMS1P16, RP11-1G11.2, RPSAP41, RPS17P5, PIK3CG,
RP11-452G18.1, KBTBD8, NACAP8, FAM78A, FCGR1A, CD86, SLC2A3, CST3, RP11-639E23.1, CIAO2AP1, C9orf72, RGS16, HLA-DRB1, GRPEL1, PRMT9, RPL12P21, RP11-195E2.1, LAPTM5, ZNF257, ALOX5AP, RP11-298I3.5, RP11-438P9.1, B3GNT2, RNASE6, PYROXD1,
STK17B, RPL29P22, CTC-360J11.4, SERPINB9, HSPD1P1, CXorf38, CPVL, RPL21P136, TYROBP, SMAP2, HLA-DMA, YIF1B, RP11-3D23.1, RPL36AP39, RP11-342L8.2, PILRA, CTC-512J12.7, RSAD1, RPL7P54, NHEJ1, RP11-317B17.4, RUNX3, CH17-8C20.5, RP11-112N19.2, HLA-DPA1,
RP11-69L16.5, ARL2-SNX15, RP11-1275J23.3, CSF2RB, ZNF467, DSTNP2, KB-1205A7.1, PSMG2, RECQL, CTC-554D6.1, MAFB, SESN1, NOS2P3, RP11-43D4.2, C19orf84, FCMR, ARHGAP9, HLA-DRB4, CSF1R, SUSD3, GBE1, DNAJA4, DOK2, NPM1P31, ORAI3,
GPR108, LYPLA1, CD53, KLHL28, NLRP3, RP11-157L10.1, KRT8P21, FTL, GAGE1, EMB, CD200R1, RP11-402L1.12, NSRP1P1, RSL1D1, TFEB, GDI2P2, ESYT3, CETN4P, FCER1G, RP1-89D4.1, RNF149, RNASET2, GPR65, RP11-262D11.2, C1orf162,
RPL3P9, POU2AF3, RPL23AP41, CTD-3131K8.1, IGHVII-20-3, CYBB, GAPDHP42, CGB1, AIF1, NAAA, CD300A, RP11-796G6.1, RP11-267J23.1, BANP, CH17-260O16.1, ST6GAL1, CCR2, ITGB2, RPL12P19, FES, SAMSN1, CD48, STAT2, TYMP, ANGPTL3,
SCT, CTD-2158P22.4, AMPD3, SEMA4A, CDC42SE2, PCDHGA3, MKX, CREM, MPV17L2, GNA13, ARHGDIB, ADAM8, CBX4, RP11-15J10.8, ADRB1, DBP, RP11-776K3.1, GYG2P1, IRF8, IZUMO1, DUS4L, MRPS5, PSORS1C1, TLR2, HES1,
RPL30P12, PPP1R3D, KLHL17, CTD-2302E22.1, MCHR1, LIMD2, RPL29P19, CTD-2192J16.22, EPSTI1, RP1-292B18.1, GCKR, RP11-941H19.1, EIF5AP2, RPL27AP, SCGB3A1, L3MBTL2, LIPA, AC006014.7, UNC93B1, OPN3, FTLP3, C3AR1, NCF2, GIMAP4, ERVFRD-1
